Organism: Homo sapiens
Source: Harmonizome dataset GeneRIF Biological Term Annotations
Set type: biological term
Association: gene-biological term associations from literature-supported statements describing functions of genes
Measurement: association by literature curation

Genes (7):
PROKR1 TP53 ORM1 PCNA PROKR2 PROK1 PROK2

Gene list: pks
